rno04370 VEGF signaling pathway
Rattus norvegicus, miEAA, miRWalk Pathways mature

microRNAs (6):
rno-miR-290, rno-miR-384-5p, rno-miR-499-5p, rno-miR-338-3p, rno-miR-133a-3p, rno-miR-24-3p
